Organism: Aspergillus nidulans FGSC A4
Source: Gene Ontology annotations
Aspect: cellular component
Evidence codes: IBA biological aspect of ancestor

Genes annotated directly (2):
- ANIA_03890 (putative DNA repair protein Rad4): part of, IBA
- ANIA_06186 (Rad4 family protein): part of, IBA

GO term: nucleotide-excision repair factor 2 complex
One of several protein complexes involved in nucleotide-excision repair; possesses damaged DNA binding activity. In S. cerevisiae, it is composed of Rad4p and Rad23p.
Identifier: GO:0000111
Synonyms: NEF2 complex
Parent terms: is a nucleotide-excision repair complex
